Vascular Smooth Muscle Cell Of ureter - Ureter
Homo sapiens, Enrichr library HuBMAP ASCTplusB augmented 2022

Set type: marker genes of a cell type
Resource: https://hubmapconsortium.github.io/ccf-asct-reporter/

Genes (101):
- RP11-271C24.3
- RP11-274B21.3
- RP11-284L19.1
- RP11-293K19.1
- RP11-290L1.4
- RP11-293F5.8
- RP11-293G6__B.8
- RP11-290L7.5
- RP11-282M16.1
- RP11-293D9.2
- RP11-286H14.1
- RP11-272M24.2
- RP11-290O12.1
- RP11-274E7.1
- RP11-290H9.2
- RP11-293A21.2
- RP11-292K15.2
- RP11-274B21.2
- RP11-28O3.1
- RP11-274B21.13
- RP11-282M24.1
- RP11-294C11.11
- RP11-272P10.3
- RP11-274B21.4
- RP11-290D2.5
- RP11-285A15.1
- RP11-281O15.5
- RP11-286H14.4
- RP11-272J7.6
- RP11-288C17.1
- RP11-293I14.2
- RP11-288H12.3
- RP11-288C17.3
- RP11-288E14.2
- RP11-271K11.1
- RP11-290I21.2
- RP11-274J15.2
- RP11-272G22.1
- RP11-281O15.7
- RP11-281B1.2
- RP11-281P11.1
- RP11-286B5.1
- RP11-287F9.1
- RP11-286N22.8
- RP11-28P17.3
- RP11-289A15.1
- RP11-290L1.6
- RP11-274B21.5
- RP11-281J9.1
- RP11-289E15.1
- RP11-289I10.3
- RP11-289I10.2
- RP11-285M22.2
- RP11-274E6.1
- RP11-273P3.1
- RP11-294C11.10
- MCAM (melanoma cell adhesion molecule)
- RP11-291O7.1
- RP11-288D15.1
- RP11-270B14.1
- RP11-290L7.3
- RP11-270C12.3
- RP11-274E7.2
- RP11-281H11.2
- RP11-284B18.3
- RP11-270F18.2
- RP11-288K12.1
- RP11-287D1.3
- RP11-290L1.7
- RP11-272G22.2
- RP11-283C24.2
- RP11-274B18.3
- RP11-293B7.1
- RP11-271K11.6
- RP11-292B8.2
- RP11-272G22.3
- RP11-281O15.2
- RP11-286H14.2
- RP11-291H24.1
- RP11-288G3.3
- RP11-270L13.1
- RP11-274B21.12
- RP11-288G3.4
- RP11-271K11.5
- RP11-274B21.1
- RP11-28B23.1
- RP11-270M14.1
- RP11-272L13.4
- RP11-291L19.1
- RP11-294C11.3
- RP11-291L22.9
- RP11-289K10.1
- RP11-284H12.1
- RP11-290P14.2
- RP11-293B20.2
- RP11-292I17.1
- RP11-292K15.1
- RP11-287J9.1
- RP11-291C6.1
- RP11-294C11.1
- RP11-272L13.2
